GO term: PML body
Species: Homo sapiens
Database: Gene Ontology annotations
Description: A class of nuclear body; they react against SP100 auto-antibodies (PML, promyelocytic leukemia); cells typically contain 10-30 PML bodies per nucleus; alterations in the localization of PML bodies occurs after viral infection.
Identifier: GO:0016605
Synonyms: ND10; PML NB; PML nuclear body
Parent terms: is a nuclear body
Aspect: cellular component
Evidence codes: IBA biological aspect of ancestor; IDA direct assay; IEA electronic annotation; IMP mutant phenotype; ISS sequence or structural similarity; TAS traceable author statement

Genes annotated directly (78):
- ATR (ATR checkpoint kinase): located in, IDA PMID:12814551
- ATRX (ATRX chromatin remodeler): located in, ISS; IEA
- BASP1 (brain abundant membrane attached signal protein 1): located in, IDA PMID:19050011
- BLM (BLM RecQ like helicase): colocalizes with, IDA PMID:10779560 | located in, IDA PMID:10728666
- CALCOCO2 (calcium binding and coiled-coil domain 2): is active in, IBA | located in, IDA PMID:7540613
- CASP8AP2 (caspase 8 associated protein 2): is active in, IBA | located in, IDA PMID:17245429; IEA
- CBX5 (chromobox 5): colocalizes with, IMP PMID:9636146
- CDK9 (cyclin dependent kinase 9): located in, IDA PMID:18250157; IEA
- CHD3 (chromodomain helicase DNA binding protein 3): located in, IDA PMID:27068747; IEA
- CHEK2 (checkpoint kinase 2): located in, IDA PMID:12402044; IEA
- CHFR (checkpoint with forkhead and ring finger domains): located in, IDA PMID:15467728; IEA
- CIITA (class II major histocompatibility complex transactivator): located in, IDA PMID:23007646; IEA
- CSNK2A1 (casein kinase 2 alpha 1): is active in, IDA PMID:20719947
- CSNK2B (casein kinase 2 beta): is active in, IDA PMID:20719947
- DAXX (death domain associated protein): is active in, IBA | located in, IDA PMID:10669754; TAS PMID:15247905; IDA PMID:18566590; IEA
- EIF3E (eukaryotic translation initiation factor 3 subunit E): colocalizes with, IDA PMID:10504338 | located in, IEA
- ELF4 (E74 like ETS transcription factor 4): located in, IDA PMID:14970218; IEA
- GCNA (germ cell nuclear acidic peptidase): located in, IDA PMID:30914427; IEA
- HIPK1 (homeodomain interacting protein kinase 1): is active in, IBA | located in, IEA
- HIPK2 (homeodomain interacting protein kinase 2): colocalizes with, IDA PMID:14647468; IBA | located in, IEA
- HIPK3 (homeodomain interacting protein kinase 3): is active in, IBA | located in, IEA
- HSF1 (heat shock transcription factor 1): located in, IDA PMID:11514557
- IKBKE (inhibitor of nuclear factor kappa B kinase subunit epsilon): located in, IDA PMID:20188669; IEA
- ISG20 (interferon stimulated exonuclease gene 20): located in, IDA PMID:9235947
- KAT6A (lysine acetyltransferase 6A): located in, IDA PMID:23431171; IEA
- KLHL20 (kelch like family member 20): is active in, IBA | located in, IDA PMID:20389280
- LRCH4 (leucine rich repeats and calponin homology domain containing 4): is active in, IBA | located in, IDA PMID:16449650
- MAGEA2 (MAGE family member A2): located in, IDA PMID:22117195; IEA
- MAPK7 (mitogen-activated protein kinase 7): located in, IDA PMID:22869143; IEA
- MLIP (muscular LMNA interacting protein): located in, ISS; IEA
- MORC3 (MORC family CW-type zinc finger 3): is active in, IDA PMID:27440897; IBA | located in, IDA PMID:17332504; IEA
- MRE11 (MRE11 double strand break repair nuclease): located in, IDA PMID:10811102; ISS; IEA
- MTOR (mechanistic target of rapamycin kinase): colocalizes with, ISS; IEA | located in, IEA
- N4BP1 (NEDD4 binding protein 1): is active in, IBA | located in, ISS; IEA
- NBN (nibrin): located in, IDA PMID:10811102; IDA PMID:12470659; IEA
- NSMCE2 (NSE2 SUMO ligase component of SMC5/6 complex): located in, IDA PMID:17589526; IEA
- PARK7 (Parkinsonism associated deglycase): located in, IDA (existence overlaps cellular response to oxidative stress; part of neuron) PMID:22683601
- PIAS1 (protein inhibitor of activated STAT 1): colocalizes with, ISS; IEA | located in, IEA
- PIAS2 (protein inhibitor of activated STAT 2): colocalizes with, IDA PMID:22406621 | located in, IEA
- PML (PML nuclear body scaffold): is active in, IBA | located in, IDA PMID:10910364; IDA PMID:11331580; IDA PMID:12917339; IDA PMID:15195100; 11 more
- RAD51 (RAD51 recombinase): located in, IDA PMID:11309417
- RB1 (RB transcriptional corepressor 1): located in, IDA PMID:9448006
- RNF4 (ring finger protein 4): colocalizes with, IDA PMID:20943951; IBA | located in, IEA
- RPA1 (replication protein A1): colocalizes with, IDA PMID:17959650 | located in, IDA PMID:16135809; IEA
- RPA2 (replication protein A2): colocalizes with, IDA PMID:17959650 | located in, IDA PMID:12814551; IEA
- RPAIN (RPA interacting protein): located in, IDA PMID:16135809; IEA
- SATB1 (SATB homeobox 1): located in, IDA PMID:18408014; IEA
- SENP2 (SUMO specific peptidase 2): colocalizes with, ISS; IEA
- SIMC1 (SUMO interacting motifs containing 1): located in, IDA PMID:36373674; IEA
- SIRT1 (sirtuin 1): located in, IDA PMID:12006491; IEA
- SKI (SKI proto-oncogene): located in, IDA PMID:11430826; IEA
- SKIL (SKI like proto-oncogene): located in, IDA PMID:19383336; IEA
- SLF2 (SMC5/6 complex localization factor 2): located in, IDA PMID:36373674; IEA
- SMC5 (structural maintenance of chromosomes 5): located in, IDA PMID:17589526; IDA PMID:36373674; IEA
- SMC6 (structural maintenance of chromosomes 6): located in, IDA PMID:17589526; IDA PMID:36373674; IEA
- SP100 (SP100 nuclear body protein): located in, IDA PMID:11313457; IDA PMID:12470659; IDA PMID:14647468; IDA PMID:15247905; 8 more
- SPTBN4 (spectrin beta, non-erythrocytic 4): located in, IDA PMID:11294830
- SQSTM1 (sequestosome 1): located in, IDA PMID:20168092; IEA
- SUMO1 (small ubiquitin like modifier 1): colocalizes with, IDA PMID:9412458; IBA | located in, IDA PMID:22406621; IDA PMID:27068747; IDA PMID:9885291; IEA
- SUMO1P1 (SUMO1 pseudogene 1): colocalizes with, IBA
- SUMO2 (small ubiquitin like modifier 2): located in, IDA PMID:22406621; IDA PMID:27068747; IEA
- SUMO3 (small ubiquitin like modifier 3): located in, IDA (existence overlaps protein sumoylation) PMID:19050011; IDA PMID:27068747; IEA
- TDP2 (tyrosyl-DNA phosphodiesterase 2): is active in, IBA | located in, IDA PMID:19794497; IEA
- TENM2 (teneurin transmembrane protein 2): located in, ISS; IEA
- TERT (telomerase reverse transcriptase): colocalizes with, IDA PMID:19567472 | located in, IEA
- TOP3A (DNA topoisomerase III alpha): located in, IDA PMID:10728666
- TOPBP1 (DNA topoisomerase II binding protein 1): located in, IDA PMID:12773567
- TOPORS (TOP1 binding arginine/serine rich protein, E3 ubiquitin ligase): colocalizes with, IDA (existence overlaps mitotic G1 phase; existence overlaps mitotic S phase; existence overlaps mitotic G2 phase) PMID:21159800 | located in, IDA PMID:20188669; IEA
- TP53 (tumor protein p53): located in, IDA PMID:12006491; IDA PMID:22869143; IEA
- TRIM16 (tripartite motif containing 16): located in, IDA PMID:16636064
- TRIM8 (tripartite motif containing 8): located in, IDA PMID:11331580
- UBE2I (ubiquitin conjugating enzyme E2 I): located in, IDA PMID:9885291
- USP7 (ubiquitin specific peptidase 7): is active in, IDA PMID:20719947 | located in, IEA
- WDFY3 (WD repeat and FYVE domain containing 3): located in, IDA PMID:20168092; IEA
- ZBED1 (zinc finger BED-type containing 1): located in, IDA PMID:25210186; IDA PMID:27068747; IEA
- ZBTB16 (zinc finger and BTB domain containing 16): located in, IDA PMID:9294197
- ZMYM2 (zinc finger MYM-type containing 2): located in, IDA PMID:17027752
- ZNF451 (zinc finger protein 451): located in, IDA PMID:36373674; IEA

Genes annotated directly: located in, IEA (30):
NFE2, BMAL1, CIART, NR2C1, HIRA, TP53INP2, HMBOX1, RGS14, RFWD3, SP3, THAP1, PATL1, SPN, MKNK2, TP53INP1, RNF6, UBN1, TRIM27, DAPK3, RNF111, ANKRD2, TDG, PIAS4, AKAP8L, RDM1,
SP140, PTEN, TCF7L2, EIF4ENIF1, PPARGC1A

Shown not to apply (1):
- SRSF2 (serine and arginine rich splicing factor 2): located in, IDA PMID:15652350
